interleukin-5-mediated signaling pathway
Bos taurus, Gene Ontology annotations

The series of molecular signals initiated by interleukin-5 binding to its receptor on the surface of a cell, and ending with the regulation of a downstream cellular process, e.g. transcription.

Identifier: GO:0038043
Synonyms: IL-5-mediated signaling pathway; interleukin-5-mediated signalling pathway
Parent terms: is a cytokine-mediated signaling pathway
Aspect: biological process
Evidence codes: IBA biological aspect of ancestor; IEA electronic annotation

Genes annotated directly (4):
- IL5RA (interleukin 5 receptor subunit alpha): involved in, IEA
- LYN (LYN proto-oncogene, Src family tyrosine kinase): involved in, IEA
- IL5 (interleukin 5): involved in, IBA; IEA
- JAK2 (Janus kinase 2): involved in, IEA
